Organism: Canis lupus familiaris
Source: Gene Ontology annotations
Aspect: molecular function
Evidence codes: IEA electronic annotation; ISS sequence or structural similarity

Genes annotated directly (2):
- SLC1A1 (solute carrier family 1 member 1): enables, IEA
- SLC1A6 (solute carrier family 1 member 6): enables, ISS

GO term: high-affinity L-glutamate transmembrane transporter activity
Enables the transfer of glutamate from one side of a membrane to the other. In high-affinity transport the transporter is able to bind the solute even if it is only present at very low concentrations.
Identifier: GO:0005314
Parent terms: is a L-glutamate transmembrane transporter activity; is a glutamate:sodium symporter activity
